Organism: Homo sapiens
Source: Probes & Drugs

Targets (10):
- KMT2A (lysine methyltransferase 2A): biochemical pActivity 4.4
- PDE1B (phosphodiesterase 1B): biochemical pActivity 5.1
- PDE1C (phosphodiesterase 1C): biochemical pActivity 5.28
- CYP3A4 (cytochrome P450 family 3 subfamily A member 4): biochemical pActivity 5.9
- TSHR (thyroid stimulating hormone receptor): biochemical pActivity 4.4
- PDE5A (phosphodiesterase 5A): biochemical pActivity 5.0
- MEN1 (menin 1): biochemical pActivity 4.4
- BLM (BLM RecQ like helicase): biochemical pActivity 5.45
- PDE1A (phosphodiesterase 1A): biochemical pActivity 5.1
- CYP1A2 (cytochrome P450 family 1 subfamily A member 2): biochemical pActivity 4.9

Compound: MMPX
